abnormality of the head
Homo sapiens, Harmonizome dataset HPO Gene-Disease Associations

An abnormality of the head. (Human Phenotype Ontology, HP_0000234)

Link: http://compbio.charite.de/hpoweb/showterm?id=HP:0000234
Set type: phenotype
Association: gene-phenotype associations by mapping disease genes to disease phenotypes
Measurement: association by data aggregation

Genes (1649):
A2ML1, AAAS, ABAT, ABCA1, ABCA12, ABCA4, ABCA5, ABCB6, ABCC6, ABCC8, ABCC9, ABCD3, ABCD4, ABHD5, ACADS, ACADSB, ACAN, ACE, ACO2, ACOX1, ACP5, ACSL4, ACTA1, ACTB, ACTG1,
ACTG2, ACTN1, ACVR1, ACVRL1, ACY1, ADA, ADA2, ADAM17, ADAMTS10, ADAMTS18, ADAMTS2, ADAMTSL2, ADAR, ADAT3, ADCY5, ADGRV1, ADK, ADNP, ADSL, AFF2, AGA, AGGF1, AGL, AGPAT2, AGRN,
AGT, AGTR1, AHCY, AHDC1, AHI1, AICDA, AIMP1, AIP, AIPL1, AIRE, AKT1, AKT3, ALDH18A1, ALDH3A2, ALDOA, ALG1, ALG11, ALG13, ALG3, ALMS1, ALOX12B, ALOXE3, ALPL, ALS2, ALX1,
ALX3, ALX4, AMACR, AMELX, AMELY, AMER1, AMMECR1, AMPD2, ANK1, ANKH, ANKRD11, ANKRD55, ANO3, ANO5, ANOS1, ANTXR1, ANTXR2, AP1S1, AP1S2, AP3B1, AP4B1, AP4E1, AP4M1, AP4S1, APC,
APCDD1, APOB, APOE, APTX, AR, ARFGEF2, ARHGAP31, ARID1A, ARID1B, ARL13B, ARL2BP, ARL6, ARMC5, ARNT2, ARSB, ARSL, ARVCF, ARX, ASAH1, ASCL1, ASNS, ASPA, ASPH, ASPM, ASPNAT,
ASXL1, ATIC, ATM, ATOH7, ATP10A, ATP13A2, ATP1A3, ATP2A2, ATP2C1, ATP6V0A2, ATP7A, ATP7B, ATPAF2, ATR, ATRIP, ATRX, ATXN3, AUH, AVP, AXIN2, B3GALNT2, B3GALT6, B3GAT3, B3GLCT, B3GNT1,
B4GALT1, B4GALT7, B9D1, B9D2, BAG3, BANF1, BAZ1B, BBIP1, BBS1, BBS10, BBS12, BBS2, BBS4, BBS5, BBS7, BBS9, BCAP31, BCOR, BCR, BCS1L, BDNF, BEST1, BIN1, BLM, BLNK,
BMP1, BMP15, BMP2, BMP4, BMPER, BMS1, BPNT2, BRAF, BRCA2, BRIP1, BRWD3, BSCL2, BTK, BUB1, BUB1B, BUB3, C12orf57, C1R, C2CD3, C4A, CA2, CA4, CAMKMT, CAMTA1, CANT1,
CAPN3, CARD14, CARD9, CASK, CAT, CAV1, CBL, CBS, CC2D1A, CC2D2A, CCBE1, CCDC22, CCDC39, CCDC40, CCDC8, CCN2, CCND2, CCNQ, CCR6, CD19, CD247, CD40LG, CD79A, CD79B, CD81,
CD96, CDC6, CDC73, CDH1, CDH23, CDH3, CDHR1, CDK5RAP2, CDKL5, CDKN1C, CDON, CDT1, CEP135, CEP152, CEP290, CEP41, CEP57, CEP63, CERKL, CERS3, CFAP298, CFAP418, CFI, CFL2, CHD7,
CHKB, CHL1, CHMP1A, CHN1, CHRM3, CHRNA1, CHRNA7, CHRNB1, CHRND, CHRNE, CHRNG, CHST14, CHST3, CHSY1, CHUK, CIB2, CIITA, CILK1, CITED2, CLCF1, CLCN7, CLDN1, CLEC7A, CLIP2, CLP1,
CLPP, CLRN1, CNGA1, CNGB1, CNNM4, CNTN1, CNTN4, COG1, COG4, COG6, COL10A1, COL11A1, COL11A2, COL17A1, COL18A1, COL1A1, COL1A2, COL27A1, COL2A1, COL3A1, COL4A1, COL5A1, COL5A2, COL6A1, COL6A2,
COL6A3, COL7A1, COL9A1, COL9A2, COL9A3, COLEC11, COMT, COQ9, COX15, COX4I2, COX7B, CP, CPAP, CPLANE1, CPT2, CR2, CRB1, CRBN, CREBBP, CRH, CRKL, CRLF1, CRPPA, CRTAP, CRX,
CRYAA, CSF3R, CSPP1, CTC1, CTCF, CTDP1, CTLA4, CTNNB1, CTNND2, CTNS, CTSA, CTSC, CTSD, CTSK, CUL4B, CUL7, CXCR4, CYB5R3, CYBA, CYBB, CYFIP1, CYP1B1, CYP24A1, CYP26B1, CYP27A1,
CYP27B1, CYP2R1, CYP4F22, D2HGDH, DBH, DCAF17, DCHS1, DCLRE1C, DCTN1, DDB2, DDC, DDHD2, DDR2, DDX11, DDX59, DEAF1, DES, DGUOK, DHCR24, DHCR7, DHDDS, DHFR, DHODH, DIS3L2, DKC1,
DLAT, DLD, DLG3, DLL3, DLX3, DMP1, DMPK, DNA2, DNAAF1, DNAAF11, DNAAF19, DNAAF2, DNAAF3, DNAAF4, DNAAF5, DNAI1, DNAI2, DNAL1, DNM1L, DNM2, DNMT3A, DNMT3B, DOCK6, DOCK7, DOCK8,
DOK7, DOLK, DPAGT1, DPM1, DPM2, DPP6, DPYD, DPYS, DRC1, DRC2, DSC3, DSE, DSG4, DSP, DSPP, DST, DUOX2, DUOXA2, DUSP6, DUX4, DYM, DYNC1H1, DYNC2H1, DYNC2I1, DYNC2I2,
DYRK1A, EARS2, EBP, ECE1, ECEL1, ECM1, EDA, EDA2R, EDAR, EDARADD, EDN1, EDN3, EDNRB, EFEMP2, EFNB1, EFTUD2, EHMT1, EIF2AK3, EIF2B1, EIF2B2, EIF2B3, EIF2B4, EIF2B5, EIF4A3, ELAC2,
ELANE, ELN, ELOVL4, ELP1, EMG1, ENAM, ENG, EOGT, EP300, EPG5, EPHX1, EPHX2, EPOR, EPS8L3, ERBB3, ERCC1, ERCC2, ERCC3, ERCC4, ERCC5, ERCC6, ERCC6L2, ERCC8, ERF, ERLIN2,
ESCO2, ETFA, ETFB, ETFDH, EVC, EVC2, EWSR1, EXOSC3, EXT1, EXT2, EYA1, EYS, EZH2, F10, F13A1, F2, F5, F7, FAM111A, FAM161A, FAM20A, FAM20C, FANCA, FANCB, FANCC,
FANCD2, FANCE, FANCF, FANCG, FANCI, FANCL, FANCM, FARS2, FAS, FAT4, FBLN5, FBN1, FBN2, FBXL4, FBXO31, FCGR3A, FERMT1, FERMT3, FEZF1, FGA, FGB, FGD1, FGF10, FGF17, FGF20,
FGF23, FGF3, FGF5, FGF8, FGF9, FGFR1, FGFR2, FGFR3, FGG, FH, FIG4, FKBP10, FKBP14, FKRP, FKTN, FLCN, FLII, FLNA, FLNB, FLRT3, FLVCR2, FMR1, FNBP4, FOS, FOXC1,
FOXC2, FOXE1, FOXE3, FOXG1, FOXL2, FOXP2, FOXRED1, FRAS1, FREM1, FREM2, FRG1, FSCN2, FSHR, FTL, FTO, FTSJ1, FUCA1, FUZ, G6PC1, G6PC3, GAA, GABRD, GAD1, GALNS, GALNT3,
GAN, GATA1, GATA2, GATA4, GATA5, GATA6, GBA1, GCDH, GCK, GCM2, GDF1, GDF2, GDF3, GDF5, GDF6, GDNF, GFAP, GFI1B, GFM1, GFPT1, GGCX, GH1, GHR, GJA1, GJA5,
GJB2, GJB3, GJB4, GJB6, GJC2, GK, GLA, GLB1, GLE1, GLI2, GLI3, GLUL, GLYCTK, GMPPA, GMPPB, GNAI3, GNAQ, GNAS, GNE, GNPAT, GNPTAB, GNPTG, GNRH1, GNS, GORAB,
GP1BA, GP1BB, GP6, GP9, GPC3, GPC4, GPC6, GPSM2, GPX4, GRHL3, GRIA3, GRIP1, GSC, GTF2H5, GTF2I, GTF2IRD1, GUCA1B, GUCY2D, GUSB, H19, HBA1, HBA2, HBB, HCCS, HCFC1,
HDAC4, HDAC6, HDAC8, HDAC9, HEPACAM, HERC2, HES7, HESX1, HEXB, HGD, HGSNAT, HHAT, HIBCH, HIC1, HIRA, HLA-B, HLA-DPB1, HLA-DQB1, HLA-DRB1, HLCS, HMGA2, HMGB3, HMX1, HNF1B, HOXA2,
HOXB1, HOXD13, HPGD, HPS1, HPS6, HPSE2, HR, HRAS, HS6ST1, HSD17B4, HSPD1, HSPG2, HUWE1, HYAL1, HYDIN, HYLS1, IBA57, ICOS, IDH3B, IDS, IDUA, IER3IP1, IFIH1, IFITM5, IFT122,
IFT140, IFT172, IFT27, IFT43, IFT80, IGBP1, IGF1, IGF1R, IGF2, IGHM, IGLL1, IHH, IKBKG, IL10, IL11RA, IL12RB2, IL17F, IL17RA, IL17RD, IL1RAPL1, IL1RN, IL21R, IL23R, IL2RA, IL2RB,
IL2RG, IL36RN, IL7R, IMPDH1, IMPG2, INPP5E, INPPL1, INS, INSR, IQCB1, IRF5, IRF6, IRX5, ITCH, ITGA2B, ITGA6, ITGA8, ITGB2, ITGB3, ITGB4, ITK, IYD, JAG1, JAK2, JAK3,
JAM3, JUP, KANSL1, KAT6B, KCNAB2, KCNE5, KCNJ1, KCNJ11, KCNJ13, KCNJ2, KCNJ8, KCNK9, KCNQ1OT1, KCNT1, KCTD1, KCTD7, KDM5C, KDM6A, KIF11, KIF1A, KIF22, KIF2A, KIF5C, KIF7, KIFBP,
KISS1, KISS1R, KIT, KIZ, KL, KLHL41, KLHL7, KLK4, KLLN, KMT2A, KMT2D, KNL1, KPTN, KRAS, KRT14, KRT16, KRT17, KRT4, KRT5, KRT6A, KRT6B, KRT71, KRT74, KRT81, KRT83,
KRT85, KRT86, L1CAM, L2HGDH, LAMA3, LAMB1, LAMB3, LAMC2, LAMTOR2, LARGE1, LARP7, LBR, LCA5, LDLR, LEMD3, LETM1, LFNG, LHX1, LHX3, LHX4, LIAS, LIFR, LIG4, LIMK1, LINS1,
LIPH, LIPN, LMBR1, LMBRD1, LMNA, LMX1B, LPAR6, LPL, LRAT, LRBA, LRP2, LRP4, LRP5, LRPPRC, LRRC8A, LRRK2, LTBP2, LTBP3, LTBP4, LTC4S, LYST, LZTFL1, MAFB, MAGEL2, MAK,
MAMLD1, MAN1B1, MAN2B1, MANBA, MAP2K1, MAP2K2, MAPK1, MAPT, MASP1, MATR3, MBD5, MBTPS2, MCFD2, MCM4, MCOLN1, MCPH1, MECP2, MED12, MED17, MEF2C, MEFV, MEGF10, MEGF8, MEIS2, MEN1,
MEOX1, MERTK, MESP2, METTL23, MFN2, MFRP, MGAT2, MGME1, MGP, MID1, MID2, MIPOL1, MIR17HG, MITF, MKKS, MKS1, MLC1, MLH1, MLPH, MMACHC, MMP1, MMP13, MMP14, MMP2, MMP20,
MOCS1, MOCS2, MOGS, MPC1, MPDZ, MPL, MPLKIP, MPST, MRPS16, MRPS22, MS4A1, MSH2, MSH6, MSX1, MSX2, MT-CO1, MT-CO2, MT-CO3, MT-ND1, MT-ND4, MT-ND5, MT-ND6, MT-TF, MT-TH, MT-TL1,
MT-TQ, MT-TS1, MT-TS2, MT-TW, MTFMT, MTHFR, MTM1, MTMR2, MTRFR, MUSK, MVK, MYBPC1, MYCN, MYD88, MYH3, MYH7, MYH8, MYH9, MYO7A, NAA10, NAGA, NAGLU, NALCN, NBAS, NBEAL2,
NBN, NCF1, NCF2, NCF4, NDE1, NDN, NDP, NDUFA1, NDUFA11, NDUFAF1, NDUFAF2, NDUFAF3, NDUFAF4, NDUFAF5, NDUFB3, NDUFB9, NDUFS1, NDUFS2, NDUFS3, NDUFS4, NDUFS6, NDUFV1, NDUFV2, NEB, NECTIN1,
NECTIN4, NEK1, NEK2, NELFA, NEU1, NEXMIF, NF1, NF2, NFIX, NFKB2, NFKBIA, NHEJ1, NHP2, NHS, NIN, NIPAL4, NIPBL, NKX2-1, NKX2-5, NLRP1, NLRP12, NLRP3, NME8, NMNAT1, NOD2,
NOG, NOP10, NOP56, NOTCH1, NOTCH2, NOTCH3, NPHP1, NPHP3, NPR2, NR2E3, NR5A1, NRAS, NRL, NRXN1, NSD1, NSD2, NSDHL, NSMF, NSUN2, NTNG1, NTRK1, NUBPL, OBSL1, OCA2, OCLN,
OCRL, ODAD1, ODAD2, ODAPH, OFD1, OGDH, OPHN1, OPTN, ORAI1, ORC1, ORC4, ORC6, OTX2, P2RY12, P3H1, PABPN1, PAFAH1B1, PAH, PAK3, PALB2, PANK2, PARK7, PAX1, PAX2, PAX3,
PAX6, PAX8, PAX9, PCARE, PCDH15, PCNA, PCNT, PCYT1A, PDE11A, PDE4D, PDE6A, PDE6B, PDE6D, PDE6G, PDE8B, PDGFB, PDGFRB, PDHA1, PDHX, PDSS1, PDZD7, PEPD, PEX1, PEX10, PEX11B,
PEX12, PEX13, PEX14, PEX16, PEX19, PEX2, PEX26, PEX3, PEX5, PEX6, PEX7, PGAP2, PGAP3, PGM1, PGM3, PHC1, PHEX, PHF21A, PHF6, PHF8, PHGDH, PHOX2B, PHYH, PIEZO2, PIGA,
PIGL, PIGN, PIGO, PIGT, PIGV, PIK3CA, PIK3R1, PIK3R2, PITX1, PITX2, PKHD1, PKP1, PLA2G6, PLAU, PLCB4, PLCD1, PLCG2, PLEC, PLG, PLOD1, PLOD2, PLOD3, PLP1, PMM2, PNKD,
PNKP, PNP, PNPLA1, PNPLA6, PNPO, POC1A, POF1B, POLD1, POLE, POLG, POLG2, POLH, POLR1C, POLR1D, POLR3A, POLR3B, POMGNT1, POMGNT2, POMK, POMT1, POMT2, POR, PORCN, POU1F1, PPARG,
PPIB, PPM1B, PPP1R3A, PPP2R2B, PPT1, PQBP1, PRCD, PRDM16, PRDM5, PREPL, PRKAR1A, PRKCD, PRKCG, PRNP, PROK2, PROKR2, PROM1, PROP1, PRPF3, PRPF31, PRPF4, PRPF6, PRPF8, PRPH2, PRPS1,
PRRT2, PRRX1, PRTN3, PSAT1, PSMB8, PSMC3IP, PTCH1, PTCH2, PTDSS1, PTEN, PTF1A, PTH1R, PTHLH, PTPN11, PTPN14, PTPN2, PTPN22, PTPRF, PTS, PUF60, PUS1, PXDN, PYCR1, QARS, QDPR,
RAB18, RAB23, RAB39B, RAB3GAP1, RAB3GAP2, RAB40AL, RAD21, RAD50, RAD51C, RAF1, RAG1, RAG2, RAI1, RAPSN, RARB, RARS2, RASGRP2, RAX, RB1, RBBP8, RBM10, RBM28, RBM8A, RBP3, RBPJ,
RD3, RDH12, RECQL4, RELN, REN, RET, RETREG1, RFC2, RFX5, RFXANK, RFXAP, RGR, RHBDF2, RHO, RIN2, RIPK4, RIT1, RLBP1, RMND1, RMRP, RNASEH2A, RNASEH2B, RNASEH2C, RNASET2, RNF135,
RNF168, RNF216, RNU4ATAC, ROGDI, ROM1, ROR2, RP1, RP2, RP9, RPE65, RPGR, RPGRIP1, RPGRIP1L, RPL11, RPL15, RPL21, RPL26, RPL35A, RPL5, RPS10, RPS17, RPS19, RPS24, RPS26, RPS29,
RPS6KA3, RPS7, RSPH1, RSPH4A, RSPH9, RTEL1, RTTN, RUNX1, RUNX2, RXYLT1, RYR1, SACK1H, SAG, SALL1, SALL4, SAMD9, SAMHD1, SAT1, SATB2, SBDS, SC5D, SCARB2, SCARF2, SCN1A, SCN4A,
SCN9A, SCNN1A, SCNN1B, SCNN1G, SCP2, SDCCAG8, SDHB, SDHC, SDHD, SEC23A, SELENON, SEMA3A, SEMA3E, SEMA4A, SEMA5A, SEPSECS, SEPTIN9, SERPING1, SERPINH1, SETBP1, SETD5, SF3B4, SGSH, SH2B1, SH2D1A,
SH3BP2, SH3PXD2B, SH3TC2, SHANK3, SHH, SHOC2, SHOX, SIL1, SIM1, SIX1, SIX3, SIX5, SIX6, SKI, SKIC2, SKIC3, SLC12A6, SLC16A2, SLC17A5, SLC20A2, SLC24A4, SLC25A1, SLC25A19, SLC25A22, SLC25A4,
SLC26A2, SLC26A4, SLC29A3, SLC2A1, SLC2A10, SLC34A3, SLC35A2, SLC35A3, SLC35C1, SLC35D1, SLC37A4, SLC38A8, SLC39A13, SLC39A4, SLC3A1, SLC46A1, SLC52A2, SLC52A3, SLC5A5, SLC6A19, SLC6A8, SLC7A14, SLC9A6, SLCO2A1, SLCO5A1,
SLURP1, SLX4, SMAD3, SMAD4, SMARCA2, SMARCA4, SMARCAL1, SMARCB1, SMARCE1, SMC1A, SMC3, SMCHD1, SMN1, SMOC1, SMOC2, SMS, SNAI2, SNAP29, SNIP1, SNRNP200, SNRPE, SNRPN, SNX10, SNX3, SOBP,
SOS1, SOST, SOX10, SOX11, SOX18, SOX2, SOX3, SOX9, SP110, SP7, SPAG1, SPART, SPATA7, SPECC1L, SPEG, SPINK5, SPINT2, SPR, SPRED1, SPRY4, SPTAN1, SPTBN2, SRCAP, SRD5A3, SSTR5,
ST14, ST3GAL5, STAC3, STAMBP, STAT1, STAT3, STAT4, STIL, STIM1, STK11, STRA6, STRADA, STS, STT3A, STT3B, STUB1, SUCLA2, SUFU, SULF1, SUMF1, SUMO1, SUOX, SYN1, SYNGAP1, SYNJ1,
SZT2, TAC3, TACR3, TAF2, TAFAZZIN, TAP1, TAP2, TAPBP, TAT, TBC1D20, TBC1D24, TBC1D7, TBCE, TBL2, TBX1, TBX15, TBX2, TBX21, TBX22, TBX3, TBX4, TBX6, TBXAS1, TCF12, TCF3,
TCF4, TCIRG1, TCN2, TCOF1, TCTN1, TCTN2, TCTN3, TECPR2, TEK, TENM3, TERC, TERT, TET2, TFAP2A, TFAP2B, TG, TGFA, TGFB1, TGFB2, TGFB3, TGFBR1, TGFBR2, TGIF1, TGM1, TGM6,
TH, THAP1, THOC6, THRA, THRB, TINF2, TK2, TLR4, TMCO1, TMEM138, TMEM165, TMEM216, TMEM231, TMEM237, TMEM67, TMEM70, TNFRSF11A, TNFRSF11B, TNFRSF13B, TNFRSF13C, TNFRSF1A, TNFSF11, TNFSF12, TNNI2, TNNT3,
TNXB, TOPORS, TOR1A, TP53, TP63, TPM2, TPM3, TPO, TRAF3IP2, TRAF6, TRAPPC11, TRAPPC9, TREX1, TRHR, TRIM32, TRIM37, TRIP11, TRMT10A, TRPS1, TRPV3, TRPV4, TSC1, TSC2, TSEN34, TSEN54,
TSHB, TSHR, TSPYL1, TTC8, TTI2, TTN, TTPA, TUB, TUBA1A, TUBA8, TUBB, TUBB2B, TUBB3, TUBB4A, TUBG1, TUBGCP6, TUFM, TULP1, TWIST1, TWIST2, TYK2, UBA1, UBB, UBE2A, UBE3A,
UBE3B, UBR1, UFD1, UMPS, UNC119, UNG, UPB1, UPF3B, UQCC2, UROS, USB1, USH1C, USH1G, USH2A, USP9X, VANGL1, VARS2, VAX1, VCP, VDR, VIPAS39, VPS13A, VPS13B, VPS33B, VPS53,
VRK1, VSX1, VSX2, VTI1A, VWF, WAS, WASHC5, WDPCP, WDR11, WDR19, WDR35, WDR62, WDR72, WDR81, WHRN, WIPF1, WNK1, WNT10A, WNT3, WNT5A, WNT7A, WRAP53, WRN, WT1, WWOX,
XPA, XPC, XYLT1, YAP1, YARS2, YWHAE, ZBTB16, ZBTB18, ZBTB20, ZBTB24, ZC4H2, ZDHHC15, ZDHHC9, ZEB2, ZFPM2, ZIC2, ZMPSTE24, ZMYND10, ZNF335, ZNF423, ZNF469, ZNF513, ZNF592, ZSWIM6
